positive regulation of membrane tubulation
Mus musculus, Gene Ontology annotations

Any process that activates or increases the frequency, rate or extent of membrane tubulation.

Identifier: GO:1903527
Synonyms: positive regulation of plasma membrane tubulation; up regulation of membrane tubulation; up regulation of plasma membrane tubulation; up-regulation of membrane tubulation; up-regulation of plasma membrane tubulation; upregulation of membrane tubulation
Parent terms: is a positive regulation of cellular component organization; is a regulation of membrane tubulation
Regulates: positively regulates plasma membrane tubulation
Aspect: biological process
Evidence codes: IBA biological aspect of ancestor; IDA direct assay; IEA electronic annotation; ISO sequence orthology; ISS sequence or structural similarity

Genes annotated directly (4):
- Asap1 (ArfGAP with SH3 domain, ankyrin repeat and PH domain1): acts upstream of or within, IDA PMID:16431365 | involved in, IBA
- Atp10a (ATPase, class V, type 10A): involved in, ISS; IEA; ISO
- Sh3gl2 (SH3-domain GRB2-like 2): involved in, ISO
- Sh3glb1 (SH3-domain GRB2-like B1 (endophilin)): involved in, IEA; ISO
